microRNA set: GO0001530 lipopolysaccharide binding
Species: Mus musculus
Database: miEAA, miRWalk GO mature

microRNAs (5):
- mmu-let-7e
- mmu-let-7e-5p
- mmu-miR-124-3p
- mmu-miR-1a-3p
- mmu-miR-425-5p
